Organism: Gallus gallus
Source: Gene Ontology annotations
Aspect: biological process
Evidence codes: IBA biological aspect of ancestor; IEA electronic annotation

Genes annotated directly (2):
- RBBP6 (RB binding protein 6, ubiquitin ligase): involved in, IBA; IEA
- RNF219 (ring finger protein 219): involved in, IEA; IBA

Genes annotated directly: involved in, IEA (25):
- ACTL6A (actin like 6A)
- ACTR5 (ARP5 actin-related protein 5 homolog)
- ACTR8 (ARP8 actin-related protein 8 homolog)
- ANKRD17 (ankyrin repeat domain 17)
- CCNA2 (cyclin A2)
- ESCO1 (establishment of sister chromatid cohesion N-acetyltransferase 1)
- ESCO2 (establishment of sister chromatid cohesion N-acetyltransferase 2)
- FBXO5 (F-box protein 5)
- GMNN
- INO80 (INO80 complex subunit)
- INO80C (INO80 complex subunit C)
- INO80D (INO80 complex subunit D)
- JADE1 (jade family PHD finger 1)
- MCIDAS (multiciliate differentiation and DNA synthesis associated cell cycle protein)
- MCRS1 (microspherule protein 1)
- NFRKB (nuclear factor related to kappaB binding protein)
- NUCKS1 (nuclear casein kinase and cyclin dependent kinase substrate 1)
- ORC3 (origin recognition complex subunit 3)
- ORC5 (origin recognition complex subunit 5)
- PCNA (proliferating cell nuclear antigen)
- SMARCA5 (SWI/SNF related, matrix associated, actin dependent regulator of chromatin, subfamily a, member 5)
- SMC3 (structural maintenance of chromosomes 3)
- USP37 (ubiquitin specific peptidase 37)
- YY2 (YY2 transcription factor)
- ZBTB38 (zinc finger and BTB domain containing 38)

Further genes annotated to more specific terms (32):
- AICDA (activation induced cytidine deaminase)
- ATAD5 (ATPase family, AAA domain containing 5)
- ATR (ATR serine/threonine kinase)
- ATRX (ATRX, chromatin remodeler)
- BAZ1A (bromodomain adjacent to zinc finger domain 1A)
- BRPF3 (bromodomain and PHD finger containing 3)
- CDT1
- CTC1 (CTS telomere maintenance complex component 1)
- DACH1 (dachshund family transcription factor 1)
- DBF4 (DBF4 zinc finger)
- DBF4B (DBF4 zinc finger B)
- DNA2
- E2F7 (E2F transcription factor 7)
- E2F8 (E2F transcription factor 8)
- EGFR (epidermal growth factor receptor)
- ENDOG (endonuclease G)
- ENPP7 (ectonucleotide pyrophosphatase/phosphodiesterase 7)
- EREG (epiregulin)
- FAF1 (Fas associated factor 1)
- GLI1 (GLI family zinc finger 1)
- GMNC (geminin coiled-coil domain containing)
- LIG3 (DNA ligase 3)
- METTL4 (methyltransferase like 4)
- MSH6 (mutS homolog 6)
- PDS5A (PDS5 cohesin associated factor A)
- RAD17 (RAD17 checkpoint clamp loader component)
- STN1 (STN1, CST complex subunit)
- TERF1 (telomeric repeat binding factor 1)
- TICRR
- TIMELESS (timeless circadian clock)
- TIPIN (TIMELESS interacting protein)
- WRNIP1 (Werner helicase interacting protein 1)

GO term: regulation of DNA replication
Any process that modulates the frequency, rate or extent of DNA replication.
Identifier: GO:0006275
Parent terms: is a regulation of DNA metabolic process
Regulates: regulates DNA replication
Child terms with annotated genes: negative regulation of DNA replication (12); positive regulation of DNA replication (20); regulation of DNA-templated DNA replication (21)
